Organism: Homo sapiens
Source: Comparative Toxicogenomics Database

Marker or mechanism genes (81):
- CSF2 (colony stimulating factor 2): PMID 17894541
- STAT3 (signal transducer and activator of transcription 3): PMID 30658076
- SNHG6 (small nucleolar RNA host gene 6): PMID 35785413
- RHOX3H: PMID 25926378
- IGF1 (insulin like growth factor 1): PMID 15286697
- CSF3 (colony stimulating factor 3): PMID 17894541
- MIR378A (microRNA 378a): PMID 25926378
- SOD1 (superoxide dismutase 1): PMID 26699812
- MIR200C (microRNA 200c): PMID 25926378, 29113749
- ELN (elastin): PMID 10761639, 26817844
- HMGB1 (high mobility group box 1): PMID 27616297
- GREM1 (gremlin 1, DAN family BMP antagonist): PMID 17975199
- MIR26B (microRNA 26b): PMID 25926378
- MTOR (mechanistic target of rapamycin kinase): PMID 28936961
- PARP1 (poly(ADP-ribose) polymerase 1): PMID 27704718
- MIR6240: PMID 25926378
- PTX3 (pentraxin 3): PMID 22210019
- NFE2L2 (NFE2 like bZIP transcription factor 2): PMID 23570914
- EDN1 (endothelin 1): PMID 17235729
- SIRT3 (sirtuin 3): PMID 40840615
- COL3A1 (collagen type III alpha 1 chain): PMID 26817844
- IL4 (interleukin 4): PMID 12574379, 15322207
- DSP (desmoplakin): PMID 28166215
- OGG1 (8-oxoguanine DNA glycosylase): PMID 35654123
- CEBPB (CCAAT enhancer binding protein beta): PMID 17177178
- ACTA2 (actin alpha 2, smooth muscle): PMID 30639579
- TGFA (transforming growth factor alpha): PMID 18424623
- TIMP1 (TIMP metallopeptidase inhibitor 1): PMID 21468558
- CCL4 (C-C motif chemokine ligand 4): PMID 17720292
- CYSLTR2 (cysteinyl leukotriene receptor 2): PMID 15328359
- ACE2 (angiotensin converting enzyme 2): PMID 27550926, 33007385
- FGF1 (fibroblast growth factor 1): PMID 16324872
- CALCA (calcitonin related polypeptide alpha): PMID 17365031
- FGF2 (fibroblast growth factor 2): PMID 8952537
- MECP2 (methyl-CpG binding protein 2): PMID 21435439
- MIR140 (microRNA 140): PMID 25926378, 32462952
- MIR29C (microRNA 29c): PMID 25926378
- CCL2 (C-C motif chemokine ligand 2): PMID 16324872, 17720292, 26163174
- IL1B (interleukin 1 beta): PMID 17266442, 23640035
- HMOX1 (heme oxygenase 1): PMID 15814490
- FGF7 (fibroblast growth factor 7): PMID 15677771
- CCL5 (C-C motif chemokine ligand 5): PMID 17620002
- IL5 (interleukin 5): PMID 17620002
- EGF (epidermal growth factor): PMID 17266442
- PDGFB (platelet derived growth factor subunit B): PMID 15286697
- MIR10A (microRNA 10a): PMID 25926378
- MMP2 (matrix metallopeptidase 2): PMID 21468558
- OVAAL (ovarian adenocarcinoma amplified long non-coding RNA): PMID 29758289
- FN1 (fibronectin 1): PMID 26817844
- MIR425 (microRNA 425): PMID 25926378
- PDGFA (platelet derived growth factor subunit A): PMID 16324872
- AREG (amphiregulin): PMID 26817844
- TNF (tumor necrosis factor): PMID 11394717, 16324872, 17266442, 25216247, 26368622
- IL6 (interleukin 6): PMID 17266442, 25216247
- TGFB1 (transforming growth factor beta 1): PMID 15286001, 16324872, 16365456, 17266442, 19817698
- CXCL8 (C-X-C motif chemokine ligand 8): PMID 17266442, 17894541
- MIR345 (microRNA 345): PMID 25926378
- SERPINA1 (serpin family A member 1): PMID 72955
- SPP1 (secreted phosphoprotein 1): PMID 25216247
- CAV1 (caveolin 1): PMID 36053221
- ABCA3 (ATP binding cassette subfamily A member 3): PMID 26780485
- HGF (hepatocyte growth factor): PMID 16324872
- IL13 (interleukin 13): PMID 15322207
- MMP9 (matrix metallopeptidase 9): PMID 21468558
- CCL11 (C-C motif chemokine ligand 11): PMID 16314464, 17620002
- MIR326 (microRNA 326): PMID 25926378
- CXCL2 (C-X-C motif chemokine ligand 2): PMID 16324872
- FYN (FYN proto-oncogene, Src family tyrosine kinase): PMID 30658076
- CCN2 (cellular communication network factor 2): PMID 35200041
- MIR30A (microRNA 30a): PMID 25926378
- MIR122 (microRNA 122): PMID 25926378
- CFD (complement factor D): PMID 22832039
- CCL3 (C-C motif chemokine ligand 3): PMID 16324872, 17720292
- IL12B (interleukin 12B): PMID 12193738
- FAM13A (family with sequence similarity 13 member A): PMID 28166215
- CMA1 (chymase 1): PMID 15297733
- MIR145A: PMID 25926378
- CCR3 (C-C motif chemokine receptor 3): PMID 16314464
- MIR702: PMID 25926378
- CCR2 (C-C motif chemokine receptor 2): PMID 14609568
- LAMB1 (laminin subunit beta 1): PMID 28444932

Therapeutic target genes (26):
- ACE (angiotensin I converting enzyme): PMID 33007385
- MIR23C (microRNA 23c): PMID 29216763
- IL1RN (interleukin 1 receptor antagonist): PMID 18403674
- SKIL (SKI like proto-oncogene): PMID 23590892
- BMP7 (bone morphogenetic protein 7): PMID 17975199, 25733726
- MIR490 (microRNA 490): PMID 33482250
- SOD3 (superoxide dismutase 3): PMID 15298984
- HSPA1B (heat shock protein family A (Hsp70) member 1B): PMID 37307957
- CEBPA (CCAAT enhancer binding protein alpha): PMID 29078374
- ADIPOQ (adiponectin, C1Q and collagen domain containing): PMID 25945502
- MIR451A (microRNA 451a): PMID 34460027
- MIR125A (microRNA 125a): PMID 30658076
- STAT6 (signal transducer and activator of transcription 6): PMID 26699812
- MT2A (metallothionein 2A): PMID 18528683
- MKLN1 (muskelin 1): PMID 38460002
- CAT (catalase): PMID 19684199
- MIR140 (microRNA 140): PMID 25926378, 32462952
- MIR100HG (mir-100-let-7a-2-mir-125b-1 cluster host gene): PMID 35472619
- AGT (angiotensinogen): PMID 28960804, 31181250
- SMAD7 (SMAD family member 7): PMID 23590892
- MIR101-1 (microRNA 101-1): PMID 28726637
- ACE2 (angiotensin converting enzyme 2): PMID 27550926, 33007385
- MIR200C (microRNA 200c): PMID 25926378, 29113749
- HSPA1A (heat shock protein family A (Hsp70) member 1A): PMID 37307957
- MIR193A (microRNA 193a): PMID 30744607
- LIAS (lipoic acid synthetase): PMID 32017981

Disease: Pulmonary Fibrosis
Identifier: MESH:D011658
